cholesterol-5,6-oxide hydrolase activity
Canis lupus familiaris, Gene Ontology annotations

Catalysis of the reactions: 5,6alpha-epoxy-5alpha-cholestan-3beta-ol + H2O = cholestane-3beta-5alpha,6beta-triol, and 5,6beta-epoxy-5beta-cholestan-3beta-ol + H2O = cholestane-3beta-5alpha,6beta-triol.

Identifier: GO:0033963
Parent terms: is a ether hydrolase activity
Aspect: molecular function
Evidence codes: IEA electronic annotation

Genes annotated directly (1):
- DHCR7 (7-dehydrocholesterol reductase): enables, IEA
